Organism: Mus musculus (genes given as human orthologs)
Source: Harmonizome dataset MPO Gene-Phenotype Associations
Set type: phenotype
Association: gene-phenotype associations from phenotyping studies of knockout mice
Measurement: association by various assays depending on phenotype

Genes (11):
- CPAP (centrosome assembly and centriole elongation protein)
- GLI3 (GLI family zinc finger 3)
- HOXD13 (homeobox D13)
- IFT122 (intraflagellar transport 122)
- LRP4 (LDL receptor related protein 4)
- MBD4 (methyl-CpG binding domain 4, DNA glycosylase)
- PAX1 (paired box 1)
- PAX9 (paired box 9)
- SFRP2 (secreted frizzled related protein 2)
- SPRY4 (sprouty RTK signaling antagonist 4)
- WDR35 (WD repeat domain 35)

Set: polysyndactyly
Polysyndactyly or PPD4 is a form of preaxial polydactyly of fingers (see this term), a limb malformation syndrome, characterized by the presence of a thumb showing the mildest degree of duplication, being broad, bifid or with radially deviated distal phalanx. Syndactyly of various degrees of third-and-fourth fingers is occasionally present. (Orphanet Rare Disease Ontology, Orphanet_93338)
Link: http://www.informatics.jax.org/searches/Phat.cgi?id=MP:0004083
